GO term: transposable element silencing by heterochromatin formation
Species: Homo sapiens
Database: Gene Ontology annotations
Description: A transposable element silencing mechanism involving heterochromatin assembly. Heterochromatin is a chromatin conformation that is refractory to transcription.
Identifier: GO:0141005
Parent terms: is a transposable element silencing; is a constitutive heterochromatin formation
Child terms with annotated genes: transposable element silencing by piRNA-mediated heterochromatin formation (4); transposable element silencing by piRNA-mediated DNA methylation (15)
Aspect: biological process
Evidence codes: IDA direct assay; IEA electronic annotation; IMP mutant phenotype; ISS sequence or structural similarity; TAS traceable author statement

Genes annotated directly (11):
- DNMT3L (DNA methyltransferase 3 like): involved in, ISS
- MORC2 (MORC family CW-type zinc finger 2): involved in, IDA (part of constitutive heterochromatin formation) PMID:28581500; IDA PMID:29211708
- MPHOSPH8 (M-phase phosphoprotein 8): involved in, IDA PMID:29211708; IMP PMID:29211708
- PIWIL2 (piwi like RNA-mediated gene silencing 2): acts upstream of positive effect, ISS
- PIWIL4 (piwi like RNA-mediated gene silencing 4): acts upstream of positive effect, ISS
- PPHLN1 (periphilin 1): involved in, IDA PMID:39658355
- RESF1 (retroelement silencing factor 1): involved in, ISS
- SETDB1 (SET domain bifurcated histone lysine methyltransferase 1): involved in, IDA PMID:26022416; IDA PMID:37938770; TAS; ISS; 1 more
- SMYD5 (SMYD family member 5): involved in, IMP PMID:28951459; IEA
- TASOR (transcription activation suppressor): involved in, IDA PMID:29211708; IDA PMID:33009411
- TNRC18 (trinucleotide repeat containing 18): involved in, IDA PMID:37938770; IEA

Further genes annotated to more specific terms (13):
MOV10L1 TDRD12 TDRD9 SPOCD1 TDRD5 MAEL SPIN1 PIWIL1 C19orf84 DDX4 FKBP6 TDRD1 DNMT3A
